P-type calcium transporter activity involved in regulation of postsynaptic cytosolic calcium ion concentration
Mus musculus, Gene Ontology annotations

A calcium-transporting P-type ATPase activity involved in regulation of postsynaptic cytosolic calcium ion concentration.

Identifier: GO:1905059
Synonyms: ATP phosphohydrolase (Ca2+-transporting) involved in regulation of postsynaptic cytosolic calcium ion concentration; ATPase-coupled calcium ion transmembrane transporter activity involved in regulation of postsynaptic cytosolic calcium levels; Ca(2+)-transporting ATPase activity involved in regulation of postsynaptic cytosolic calcium ion concentration; Ca2+-pumping ATPase activity involved in regulation of postsynaptic cytosolic calcium ion concentration; Ca2+-transporting ATPase activity involved in regulation of postsynaptic cytosolic calcium ion concentration; calcium transporting ATPase activity involved in regulation of postsynaptic cytosolic calcium ion concentration
Parent terms: is a P-type calcium transporter activity
Aspect: molecular function
Evidence codes: IEA electronic annotation; ISO sequence orthology

Genes annotated directly (1):
- Atp2b2 (ATPase, Ca++ transporting, plasma membrane 2): enables, IEA; ISO
